Relations of Homo sapiens C9orf72 in MSigDB transcription factor motif sets, through Pathway Commons

C9orf72 has its expression controlled by EGR1; EGR2; EGR3; EGR4; SP1.